Cardiomyopathy, Dilated
Homo sapiens, DisGeNET, all sources

UMLS: C0007193
Class: Disease or Syndrome

Score 0.3 or more (55):
TTN DMD SCN5A ACTC1 TNNT2 MYH6 TMPO ADRB1 NPPA ADRB2 FAS SOD2 EGFR LMNA MYH7 TNNI3 PSEN1 ABCC9 RAF1 ACTA1 DES PSEN2 SDHA SGCD ALMS1
BAG3 CSRP3 LDB3 CAP2 CD36 NKX2-5 CTNNB1 GPX1 ITGB1 NR3C2 NPPB PKP2 SLC22A5 WDR12 CAVIN4 FASLG ATM CSF3 FASN RAC1 RENBP SGCB SHBG TCF7L2 TNF
UCP1 AXIN2 CSRNP1 ABRA SIK1

Score 0.1 to 0.3 (175):
AGT AGTR1 SRF TP53 PDLIM5 TBX20 LRRC10 BCL2 DAG1 ERBB2 ESRRB ILK MED1 PTGER4 DNM1L PPARGC1A MYOCD MRGPRD AGTR2 BAX BCL2L1 CASP3 CASP8 CASP9 CENPF
COX7A1 CTSV PHC1 GNAQ CXCR3 CXCL1 IL10 MAS1 MDM4 PDCD1 PLN PPP3CA PROX1 PTPN11 RAB1A RPS6KB1 RXRA SNAI1 NR2F2 TIMP3 TMOD1 TPM1 YME1L1 DICER1 TUBB
LMOD2 TAFAZZIN TNNC1 VCL RBM20 MYBPC3 DNAJC19 DSP ANKRD1 TNNI3K MYPN ACTN2 CRYAB DSG2 EYA4 FKTN MMP1 TXNRD2 SYNE1 FKRP SLC25A4 HADHA LAMP2 POLG XK
TCAP TAF1A SPEG NEBL DOLK HSPB7 DPM3 PRDM16 TMEM43 PPCS NEXN ACADVL ACTB ADCY5 ADD2 RERE ATP5F1D RUNX1 CHKB COL7A1 COX7B CPT2 FHL2 GABRD GLB1
HADHB HADH HCCS HMGCL ITGA7 JUP KCNE1 LAMA3 LAMA4 LAMB3 LAMC2 MIPEP MT-ATP6 MT-ND1 MT-ND2 MT-ND3 MT-ND4 MT-ND5 MT-ND6 MT-TK MT-TL1 MT-TV MT-TW MYL2 NDUFB8
NDUFS2 PGM1 RYR1 SDHD SKI SLC12A2 SURF1 TERT TPM2 TPM3 ZBTB17 DHX16 KCNAB2 HACD1 HAND2 SCO2 TSFM RBCK1 PPP1R13L POLG2 SYNE2 KAT6B NDUFAF3 ACAD8 ACAD9
ANKRD11 NCAPH2 POMT2 RRM2B MAP3K20 NDUFB11 LIMS2 TWNK SELENON EPG5 GATAD1 HAMP HAND2-AS1 SLC2A10 MGME1 ADSS1 GCOM1 HJV HCG22 CEP85L BOLA3 SDHAF1 TTN-AS1 DSG2-AS1 MYZAP

Score below 0.1, mostly text-mined (282):
ACE, CXADR, EMD, MUC2, MARCKSL1, FLNC, LGALS3, LDB3, EDN1, HLA-DQB1, IGF1, PIK3CA, VEGFA, HAND1, CASZ1, GRK2, CA8, EDNRA, EDNRB, FXN, GATA4, GFAP, HLA-DRB1, LPL, MEF2A,
MMP9, NFKB1, PIK3CB, PIK3CD, PIK3CG, PPARA, RYR2, SLC2A4, SPP1, TBX5, TEAD1, TGFB1, TGM2, TLR4, ADIPOQ, NAMPT, MINDY3, OBSCN, HSPB6, MIR208B, C20orf181, ADCYAP1, ADORA1, ADRA2C, GRK3,
AHSG, AKT1, ALDH2, SLC25A5, AR, RND3, ARR3, ATP6V1G2, AXL, BDH1, BMI1, BRCA1, DDR1, CAD, CALR, CAMP, CASR, CD34, SCARB2, CD40, CD40LG, CDH2, CDKN1B, CHRM2, CCR4,
CNN1, COMP, CRMP1, CCN2, CTLA4, CTSB, CTSL, CYP2E1, DNTT, ATN1, E2F6, EEF1A2, ESR1, F3, FOXD4, FN1, GAB1, GCH1, GH1, GJA1, GJA5, GRK5, GSN, HFE, HGF,
HLA-G, HPRT1, HRC, HRH2, PRMT1, HSPA1B, HSPA4, HSP90AA1, HSPD1, DNAJB1, IFNB1, IL2RA, IL4, IL5, IL6, IL7R, IL17A, IL18, ISG20, ISL1, ITPA, JARID2, KCNN3, KDR, LAMA2,
LDHA, LHCGR, LMO7, LPP, LTBP2, MC4R, MDH1, MFGE8, MME, MMP3, MMP8, MMP14, MT-CO1, MTM1, MT-TI, MT-TP, MYBPC1, MYBPC2, MYLK, NCAM1, NDUFAB1, NOS1, NOS2, NOS3, NOTCH4,
NRAP, TNFRSF11B, OSM, SERPINE1, PRKN, PCYT1A, PDK1, PDK4, ABCB1, PPARG, PRKAR1A, PRKCA, PRKCE, REN, REST, S100A1, SCN1A, CCL2, CXCL12, SGCA, SLC6A2, SLC8A1, SPG7, STAT3, TAC1,
ADAM17, TIMP1, TIMP2, TIMP4, TJP1, TLN1, TLR3, TNFRSF1B, TUFM, UTRN, VASP, WNT5A, CXCR4, SLMAP, PLA2G7, ARHGEF5, FXR1, LTBP4, ELP1, DENR, BECN1, TNFSF10, IER3, TIMELESS, NOL3,
DNAJA3, DNAJC6, ELMO1, NR1I3, IL18BP, TRIM13, YAP1, POSTN, CELF1, NMU, WWP2, NLRP1, MMRN1, NCOA6, PLEKHM2, ARC, SYNM, UFL1, DAPK2, PRPF6, TOR1AIP1, ITGB1BP2, HAVCR1, PDLIM3, SGSM3,
DLL1, RGCC, CTNNA3, TAX1BP3, IL22, TLR7, TNFRSF12A, TRPV2, UFM1, MYOZ2, IL17D, RNF111, KLHL24, CHD7, ERBIN, MYDGF, BTNL2, RTN4, JPH2, ALPK3, MYH7B, NIF3L1, ELAC2, IFIH1, MUL1,
MYH14, OPA3, PPP1R2C, TLN2, HOPX, ATP5MK, FBXO32, LRG1, RBM45, MTPN, CBLL2, DNAJB1P1, ANO5, RBM24, IL27, ZKSCAN4, SLC25A5P8, MIR146A, MIR148A, MIR18A, MIR185, MIR21, MIR214, MIR22, MIR25,
MIR33A, MIR340, MIR499A, CXADRP1, MIR92B, GATA6-AS1, MICA
